Organism: Homo sapiens
Source: Harmonizome dataset HMDB Metabolites of Enzymes
Set type: metabolite
Association: protein-metabolite associations by manual literature curation
Measurement: association by literature curation

Genes (196):
GRHPR, CBR1, AKR1C3, GAPDHS, FAR2, SPR, MTHFD1, NSDHL, SC5D, MTHFD1L, POR, MECR, ALDH6A1, ALDH3B1, SRD5A3, HSD11B1, GMPR2, HSD17B3, HSD3B2, DUOX1, PTGR2, NOX4, ADH7, CYP7B1, CYP2C19,
MICAL2, SQLE, ALDH3B2, KMO, NOXA1, SRD5A1, CYP2C9, CYP2F1, NCF4, ALDH3A1, NCF2, CYP3A5, ALDH1L2, CYP1A2, AKR1D1, GLUD2, TXNRD1, CYP4B1, CYP2C18, HTATIP2, AASDHPPT, NAXD, NOS2, QDPR, ME3,
CYP4F11, HSD17B12, CYP2D6, TXNRD3, MSMO1, CYP21A2, CYP4X1, AKR7A2, AASS, HSD17B6, ADH1C, CYP2B6, NCF1, FAR1, CRYZ, NOS3, ALDH18A1, PYCR2, DCXR, CYP39A1, AASDH, IDH1, FDFT1, ALDH2, RAC2,
NOS1, CYP2C8, CYBA, CYP2A6, DHDH, TECR, TXNRD2, G6PD, ADH1A, MICAL3, PGD, NUDT7, AKR1B10, IYD, RDH14, MTHFR, COQ7, NCF1C, CYP1A1, GSR, ADH1B, DHFR, DPYD, GFUS, FMO1,
DECR1, CYP2S1, HSD17B8, NNT, NOX5, FMO2, RDH11, GMPR, DECR2, CYP7A1, ME1, CYP2E1, CYP46A1, FMO6P, CYP2A7, CYP51A1, CYP3A4, PYCR1, CYP24A1, NCF1B, ALDH9A1, FMO4, HSD17B1, FMO3, DUOX2,
GLUD1, DHCR7, FDXR, CYP27A1, HSD17B2, RDH12, H6PD, HMGCR, GAPDH, CYP4F3, TM7SF2, CYP4F2, DHRS4, ALDH1A3, ALDH1B1, CDO1, BLVRB, ALDH3A2, HSD17B7, DHCR24, DHRS3, ADH6, CYP3A43, CYP1B1, MTRR,
KDSR, CYP2J2, CYP27B1, ADH5, FAXDC2, HMOX2, CYP2A13, AKR1C2, HMOX1, BLVRA, CYP4F8, NOX3, AKR1E2, CYP8B1, CYP4F22, FASN, ALDH4A1, ME2, ALDH1L1, PECR, RDH10, CYP19A1, CYP4A22, AKR1C1, PYCR3,
RDH8, FMO5, CBR3, HSD11B2, CYP3A7, CYP2R1, MICAL1, IDH2, SRD5A2, AKR1B1, DHFR2, CYP17A1, CYP4A11, GLRX, AKR1C4, CYBB, DHRS9, NQO1, ALDH7A1, AKR1A1, CYP4Z1

Gene set: NADPH
Link: http://www.hmdb.ca/metabolites/HMDB00221
